microRNA set: TGFA
Species: Homo sapiens
Database: miEAA, miRTarBase mature

microRNAs (37):
hsa-miR-18a-3p hsa-miR-4641 hsa-miR-4727-5p hsa-miR-6817-3p hsa-miR-505-3p hsa-miR-222-5p hsa-miR-6818-5p hsa-miR-30e-5p hsa-miR-30d-5p hsa-miR-1976 hsa-miR-30c-5p hsa-miR-152-3p hsa-miR-6845-3p hsa-miR-3193 hsa-miR-6873-3p hsa-miR-4734 hsa-miR-1913 hsa-miR-4706 hsa-miR-1539 hsa-miR-30b-5p hsa-miR-490-3p hsa-miR-324-3p hsa-miR-4749-5p hsa-miR-6738-3p hsa-miR-92a-3p
hsa-miR-7110-3p hsa-miR-4495 hsa-miR-3136-3p hsa-miR-7158-3p hsa-miR-6757-5p hsa-miR-376c-3p hsa-miR-5001-3p hsa-miR-744-5p hsa-miR-6814-5p hsa-miR-203b-3p hsa-miR-7155-3p hsa-miR-30a-5p
